apical plasma membrane
Xenopus laevis, Gene Ontology annotations

The region of the plasma membrane located at the apical end of the cell.

Identifier: GO:0016324
Parent terms: is a plasma membrane region; part of apical part of cell
Child terms with annotated genes: brush border membrane (3); intracellular canaliculus (2)
Aspect: cellular component
Evidence codes: IDA direct assay; IEA electronic annotation; ISS sequence or structural similarity

Genes annotated directly (8):
- gja1.L (gap junction protein alpha 1 L homeolog): located in, ISS
- akr1a1.L (aldo-keto reductase family 1, member A1 (aldehyde reductase) L homeolog): located in, IEA; ISS
- slc30a6.S (solute carrier family 30 (zinc transporter), member 6 S homeolog): located in, ISS
- septin7.L (septin 7 L homeolog): colocalizes with, IDA PMID:20671153
- scnn1a.L (sodium channel, non voltage gated 1 alpha subunit L homeolog): is active in, ISS | located in, ISS; IEA
- slc30a6.L (solute carrier family 30 (zinc transporter), member 6 L homeolog): located in, ISS
- spef1.S (sperm flagellar 1 S homeolog): located in, IDA PMID:29514918; IEA
- wdpcp.L (WD repeat containing planar cell polarity effector L homeolog): colocalizes with, IDA PMID:20671153

Genes annotated directly: located in, IEA (113):
abcb11.2.S, abcc4.L, abcc5.L, abcg2.L, abcg2.S, ace2.L, ace2.S, acy3.L, adcy8.L, adcy8.S, akr1a1.S, anxa13.L, anxa13.S, aqp2.L, aqp2.S, aqp5.S, aqp8.L, aqp8.S, atp4b.L, atp4b.S, atp6v1b2.L, atp6v1b2.S, cd36.L, cd36.S, celsr2.L,
cftr.L, cftr.S, cpo.3.L, cpo.L, crb2.L, crb2.S, cybrd1.S, dlg1.L, dlg1.S, dll1.L, dll1.S, dpp4.S, duoxa1.L, ecrg4.L, emp2.L, emp2.S, fxyd1.L, fxyd1.S, fzd3.L, fzd3.S, fzd6.L, fzd6.S, gpr143.L, gpr143.S, kcne2.L,
kcnk1.L, kcnk1.S, kcnk6.L, kcnk6.S, kcnk7.L, lrp2.L, mpdz.L, muc1.S, naaladl1.L, pals1.L, pllp.L, pllp.S, plpp1.L, ripor2.L, ripor2.S, scnn1a.S, scnn1b.S, scnn1g.S, shroom1.L, slc15a2.L, slc15a2.S, slc16a1.L, slc16a1.S, slc19a1.L, slc20a2.S,
slc22a5.L, slc26a1.L, slc26a2.L, slc26a2.S, slc31a1.L, slc31a1.S, slc34a2.L, slc34a2.S, slc34a3.L, slc39a14.L, slc39a14.S, slc39a3.L, slc39a3.S, slc39a4.S, slc3a1.L, slc44a4.L, slc46a1.L, slc4a7.L, slc4a7.S, slc4a8.S, slc5a11.L, slc5a12.L, slc5a12.S, slc5a2.L, slc5a3.L,
slc5a3.S, slc5a6.L, slc5a8.L, slc60a2.S, slc67a1.L, slc7a13.S, slc7a9.L, slc7a9.S, spef1.L, tmem114.L, tmem114.S, tmem30a.L, XB5799637.L

Genes annotated directly: located in, ISS; IEA (8):
- zmynd10.L (zinc finger MYND-type containing 10 L homeolog)
- cfap126.L (cilia and flagella associated protein 126 L homeolog)
- scnn1g.L (sodium channel, non voltage gated 1 gamma subunit L homeolog)
- shroom3.L (shroom family member 3 L homeolog)
- dstyk.S (dual serine/threonine and tyrosine protein kinase S homeolog)
- slc20a2.L (solute carrier family 20 (phosphate transporter), member 2 L homeolog)
- cybrd1.L (cytochrome b reductase 1 L homeolog)
- scnn1b.L (sodium channel, non voltage gated 1 beta subunit L homeolog)
